Lofgrens syndrome
Homo sapiens, DisGeNET, all sources

UMLS: C0340164
Class: Disease or Syndrome

Score 0.1 to 0.3 (1):
- HLA-DRB1 (major histocompatibility complex, class II, DR beta 1)

Score below 0.1, mostly text-mined (29):
RBM45 TNF CCR2 LTA ADCY3 CHIT1 CCR5 HLA-B HLA-DQA1 HLA-DRA HLA-DRB3 IFNG IL2 IL17A CIITA CCL2 TRBV20OR9-2 TGFB2 TGFB3 HSP90B2P VIM ARHGEF5 TIMELESS PHGDH HAVCR1
BTNL2 CSMD1 FCRL1 IL23R
